Organism: Homo sapiens
Source: ChEA3, Enrichr query co-occurrence library
Content: the 300 genes that most often appear with the factor in gene lists submitted for enrichment analysis

Co-occurring genes (299):
FOS, EGR1, DUSP12, ZFP36, JUN, BHLHE40, IER2, ATF3, GADD45B, BTG2, CDKN1A, NR4A1, FOSB, IER3, NFKBIA, SOCS3, CEBPB, KLF6, DDIT4, PPP1R15A, DUSP6, EGR2, FOSL2, JUND, DUSP5,
KLF4, MYC, MAFF, CSRNP1, CCN1, SGK1, TNFAIP3, NFKBIZ, RHOB, TXNIP, ID1, RGS2, ZFP36L1, BCL3, PTGS2, HOOK2, ICAM1, TRIB1, NR4A2, ID3, IRF1, CEBPD, ID2, SLC38A1, MCL1,
MT2A, BTG1, SERPINE1, THBS1, KLF10, PHLDA1, VIM, ADM, KLF2, LONP1, CCN2, HBEGF, HMOX1, HSPB1, GADD45A, CD44, IER5, NFIL3, SDC4, PLAUR, NCOA3, CCL2, GDF15, IFITM3, GADD45G,
LGALS1, LGALS3, CITED2, ACTB, ERRFI1, CXCL2, TNFRSF12A, VEGFA, S100A6, TIMP1, CXCL10, GATD3, IRS2, FTH1, PLK2, ZFP36L2, B2M, PGAP3, BCL6, TSC22D3, LMNA, PXDN, ETS2, AURKB, CSTB,
NDRG1, ITM2C, CCND1, ANXA1, S100A10, NAMPT, ANXA2, PIM3, CD74, NR4A3, ADAMTS1, SIK1, EGR3, FOSL1, TGFBI, TIPARP, FN1, DDR2, EMP1, AHNAK, CXCR4, SQSTM1, DUSP2, SLC2A3, SERTAD1,
CXXC1, UBC, IL1B, ZC3H12A, PNRC1, SLC2A1, DLEC1, HSPA5, PLK3, DNAJB1, GEM, TRAF3, PFKFB3, PMAIP1, TAGLN2, S100A4, STAT3, LITAF, APOE, TGM2, INSIG1, TNFAIP2, TINAGL1, BIRC3, RELB,
C3, GBP2, HSPA1A, ISG15, IGFBP3, GRN, MRPS12, SLC7A5, HSPA8, NFKB2, NOL3, SOD2, SRGN, SMAD7, CD9, S100A11, TGIF1, KDM6B, DUSP4, DDIT3, PRNP, IFITM2, HERPUD1, ATF4, CTSS,
CLU, ANGPTL4, H1-2, TUBB6, STAT1, EIF1, XBP1P1, RGCC, SPARC, IFRD1, GSN, MAP3K8, ISG20, LAPTM5, CD14, COL1A1, TIMP3, SLC38A2, MARCKSL1, MAFB, COLEC11, EPHA2, KLF9, IL6, S100A8,
LDLR, EMP3, RND3, GLUL, ACTG1, IGFBP4, TOB1, CTSB, MCM2, NUPR1, LY6E, PFN1, CD83, SOX4, LDHA, MIDN, CXCL1, SMIM29, CXCL8, TUBA1A, PLIN2, MXD1, LGALS3BP, FSCN1, IFIT3,
HIF1A, ZYX, IFI30, SH3BGRL3, CNTN1, TSC22D1, ETS1, ARRDC3, IRF7, S100A9, PLAU, G0S2, LRIG1, POLR1G, ARID5B, MTCH1, RGS16, GAPDH, ARID5A, PDE4B, MRTFA, CYP1B1, ARPC1B, MYH9, FXYD5,
CTSD, PKM, CCND2, RGS1, CYBA, SLC3A2, ITGA5, SOCS2, TGFB1, UPP1, CAPG, ALDOA, LIF, LCN2, FABP5P1, SERPINB8, IFITM1, KRT18, TFRC, ARHGDIB, GPX1, ACTN1, SLC25A21, MALAT1, CTDSP2,
COTL1, SLC20A1, HSP90AA1, TSPO, PMEPA1, CD55, PTP4A3, EDN1, CCL5, TUBB2A, RUNX1, SLC7A11, FKBP5, COL4A1, TNFRSF1A, ANXA5, CKB, BASP1, H1-0, CIRBP, SOX9, SMAD3, CST3, DNPEP

Transcription factor: JUNB (JunB proto-oncogene, AP-1 transcription factor subunit)
